Organism: Rattus norvegicus
Source: Alliance of Genome Resources disease annotations
Evidence codes: IEA electronic annotation

Associated genes (1):
- Ccm2 (CCM2 scaffold protein): implicated via orthology, IEA based on CCM2 (Hsa), Ccm2 (Mmu)

Disease: cerebral cavernous malformation 2
A cerebral cavernous malformation that has material basis in mutation in the CCM2 gene on chromosome 7p13.
Identifier: DOID:0060670
Synonyms: CCM2; CCM2-related condition; CCM2-related disorders; cerebral cavernous malformations 2
Parent terms: is a autosomal dominant disease; is a intellectual disability; is a Familial Cerebral Cavernous Malformation; is a Micrognathism
